Organism: Homo sapiens
Source: Enrichr library BioPlex 2017
Set type: proteins that physically interact with the named protein or belong to its complex
Resource: http://bioplex.hms.harvard.edu/

Genes (19):
LRP2, ACTR10, DCTN2, ACTR1B, MAEA, DCTN5, UBR5, NEURL4, ACTR1A, DCTN1, DCTN4, DCTN6, ECI2, DCTN3, GID4, POTEE, UBR1, SEH1L, PRKCI

Set: PDGFD
